microRNA set: PDZ domain binding (GO:0030165)
Species: Mus musculus
Database: miEAA, GO Annotations indirect mature

microRNAs (218):
mmu-miR-3108-5p, mmu-miR-9-5p, mmu-miR-214-3p, mmu-miR-1958, mmu-miR-3069-3p, mmu-miR-466l-3p, mmu-miR-669n, mmu-miR-98-5p, mmu-miR-5135, mmu-miR-686, mmu-miR-96-5p, mmu-miR-451a, mmu-miR-3071-5p, mmu-miR-466i-3p, mmu-miR-22-3p, mmu-miR-471-3p, mmu-miR-875-3p, mmu-miR-466m-5p, mmu-miR-377-3p, mmu-miR-141-3p, mmu-miR-1955-5p, mmu-miR-7b-5p, mmu-miR-17-5p, mmu-miR-222-3p, mmu-miR-301b-3p,
mmu-miR-30e-5p, mmu-miR-489-3p, mmu-miR-1192, mmu-miR-883a-5p, mmu-miR-511-3p, mmu-miR-26a-5p, mmu-miR-466d-3p, mmu-miR-541-5p, mmu-miR-362-3p, mmu-miR-669e-5p, mmu-miR-466a-5p, mmu-miR-184-3p, mmu-miR-3967, mmu-miR-696, mmu-miR-124-3p, mmu-miR-466n-5p, mmu-miR-742-3p, mmu-miR-665-3p, mmu-miR-3095-3p, mmu-miR-1188-5p, mmu-miR-374b-5p, mmu-let-7i-5p, mmu-miR-466d-5p, mmu-miR-694, mmu-miR-763,
mmu-miR-200a-3p, mmu-miR-297a-5p, mmu-miR-344f-3p, mmu-miR-3089-5p, mmu-miR-329-3p, mmu-miR-466c-3p, mmu-miR-1961, mmu-miR-654-3p, mmu-miR-574-5p, mmu-miR-210-3p, mmu-miR-136-5p, mmu-miR-21a-5p, mmu-miR-466m-3p, mmu-miR-466n-3p, mmu-miR-467g, mmu-miR-3074-5p, mmu-miR-344d-3p, mmu-miR-3059-5p, mmu-miR-378a-3p, mmu-miR-539-5p, mmu-miR-669b-5p, mmu-let-7d-5p, mmu-miR-3057-5p, mmu-let-7c-5p, mmu-miR-1194,
mmu-miR-3473c, mmu-miR-362-5p, mmu-miR-669m-5p, mmu-miR-466b-3p, mmu-miR-883b-3p, mmu-miR-1187, mmu-miR-185-5p, mmu-miR-200c-5p, mmu-miR-369-3p, mmu-miR-5098, mmu-miR-743b-5p, mmu-miR-466k, mmu-miR-126a-5p, mmu-miR-466f-3p, mmu-miR-23a-5p, mmu-miR-297b-3p, mmu-miR-207, mmu-miR-592-5p, mmu-miR-139-5p, mmu-miR-3473a, mmu-miR-1195, mmu-miR-206-3p, mmu-miR-141-5p, mmu-miR-466p-3p, mmu-miR-3471,
mmu-miR-31-5p, mmu-miR-3113-5p, mmu-miR-876-3p, mmu-miR-3106-5p, mmu-miR-590-3p, mmu-miR-669f-3p, mmu-miR-26b-5p, mmu-miR-5101, mmu-miR-223-3p, mmu-miR-1a-3p, mmu-miR-543-3p, mmu-miR-29b-3p, mmu-miR-1199-5p, mmu-miR-3087-3p, mmu-miR-425-5p, mmu-miR-5113, mmu-miR-217-5p, mmu-miR-3090-3p, mmu-miR-1b-5p, mmu-miR-5121, mmu-miR-692, mmu-miR-691, mmu-miR-384-3p, mmu-miR-181a-5p, mmu-let-7f-5p,
mmu-miR-19a-3p, mmu-miR-495-3p, mmu-miR-466l-5p, mmu-miR-503-5p, mmu-miR-183-5p, mmu-miR-27b-3p, mmu-miR-205-5p, mmu-miR-3082-5p, mmu-miR-20a-5p, mmu-miR-133a-3p, mmu-miR-376c-3p, mmu-miR-34b-5p, mmu-miR-687, mmu-miR-24-3p, mmu-miR-410-3p, mmu-miR-882, mmu-miR-511-5p, mmu-miR-568, mmu-miR-16-5p, mmu-miR-297c-5p, mmu-miR-18a-5p, mmu-miR-188-3p, mmu-miR-152-3p, mmu-miR-760-5p, mmu-miR-301a-3p,
mmu-let-7g-5p, mmu-miR-466j, mmu-miR-669m-3p, mmu-miR-488-3p, mmu-miR-467f, mmu-miR-466f, mmu-miR-544-5p, mmu-miR-335-3p, mmu-miR-1903, mmu-miR-211-5p, mmu-miR-190a-5p, mmu-miR-323-3p, mmu-miR-370-3p, mmu-miR-34a-5p, mmu-miR-363-5p, mmu-miR-148a-3p, mmu-miR-7a-5p, mmu-miR-129-5p, mmu-miR-466a-3p, mmu-miR-546, mmu-miR-338-5p, mmu-miR-466p-5p, mmu-miR-682, mmu-miR-706, mmu-miR-3064-5p,
mmu-miR-126a-3p, mmu-miR-499-5p, mmu-miR-1251-5p, mmu-miR-804, mmu-miR-466e-5p, mmu-miR-144-3p, mmu-miR-344e-3p, mmu-miR-327, mmu-miR-365-3p, mmu-miR-15a-5p, mmu-miR-466h-5p, mmu-miR-350-3p, mmu-miR-3961, mmu-miR-149-5p, mmu-miR-1897-5p, mmu-miR-324-3p, mmu-miR-297b-5p, mmu-miR-342-3p, mmu-miR-669c-3p, mmu-miR-1941-5p, mmu-let-7e-5p, mmu-miR-883a-3p, mmu-miR-19b-3p, mmu-miR-3065-5p, mmu-miR-140-5p,
mmu-miR-340-5p, mmu-miR-466q, mmu-miR-466i-5p, mmu-let-7a-5p, mmu-miR-466f-5p, mmu-miR-486a-5p, mmu-miR-3085-3p, mmu-miR-758-3p, mmu-miR-216a-5p, mmu-let-7b-5p, mmu-miR-1198-5p, mmu-miR-494-3p, mmu-miR-1264-3p, mmu-miR-199b-3p, mmu-miR-466e-3p, mmu-miR-199a-3p, mmu-miR-466o-3p, mmu-miR-574-3p
